# DNA-binding transcription factor activity, RNA polymerase II-specific

Organism: Candida albicans SC5314
Source: Gene Ontology annotations
Aspect: molecular function
Evidence codes: IBA biological aspect of ancestor; IDA direct assay; IEA electronic annotation; IMP mutant phenotype

A DNA-binding transcription factor activity that modulates the transcription of specific gene sets transcribed by RNA polymerase II.

Genes annotated directly (9):
- ZCF32 (Zcf32p): enables, IDA PMID:27498700; IEA
- SFP1 (zinc-coordinating transcription factor): enables, IDA PMID:26087243; IDA PMID:36422017
- ZCF21 (Zcf21p): enables, IDA PMID:26700268; IBA
- ZCF24 (Zcf24p): enables, IDA PMID:36545847; IEA; IBA
- PPR1 (Ppr1p): enables, IMP PMID:27321996; IBA
- PHO4 (phosphate-sensing transcription factor): enables, IMP PMID:27385340; IBA
- MRR1 (Mrr1p): enables, IMP PMID:21685320; IEA; IBA
- TAC1 (Tac1p): enables, IDA PMID:15590837; IMP PMID:15590837; IEA; IBA
- UPC2 (Upc2p): enables, IDA PMID:15855491; IMP PMID:15855491; IEA; IBA

Genes annotated directly: enables, IEA (46):
- WOR2 (Zn(II)2Cys6 transcription factor WOR2)
- CZF1 (Zn(II)2Cys6 transcription factor CZRF1)
- MRR2 (Mrr2p)
- LYS144 (Lys144p)
- ZCF1 (Zcf1p)
- ZCF27 (Zcf27p)
- ZCF15 (Zcf15p)
- ARG83 (Arg83p)
- FCR1 (Fcr1p)
- SUT1 (Sut1p)
- CWT1 (Cwt1p)
- YOX1 (Yox1p)
- CTF1 (Ctf1p)
- LYS14 (Lys14p)
- ASG1 (Asg1p)
- CTA7 (Cta7p)
- ZCF2 (Zcf2p)
- ZCF10 (Zcf10p)
- UME7 (DNA-binding transcriptional regulator)
- ZCF5 (Zcf5p)
- ZCF6 (Zcf6p)
- ROB1 (Zn(II)2Cys6 transcription factor ROB1)
- CAALFM_C205770WA (uncharacterized protein)
- ZCF11 (Zcf11p)
- UGA32 (Uga32p)
- LYS143 (Lys143p)
- ZCF14 (Zcf14p)
- DAL81 (Dal81p)
- ZCF38 (Zcf38p)
- ZCF25 (Zcf25p)
- LYS142 (Lys142p)
- ZCF22 (Zcf22p)
- UME6 (Zn(II)2Cys6 transcription factor UME6)
- SUC1 (transcription factor)
- FGR17 (Fgr17p)
- ZCF4 (Zcf4p)
- ZCF28 (Zcf28p)
- ZCF7 (Zcf7p)
- ZCF3 (Zcf3p)
- TEA1 (Tea1p)
- ARG81 (Arg81p)
- ZCF30 (Zcf30p)
- AHR1 (Zn(II)2Cys6 transcription factor AHR1)
- ZCF23 (Zcf23p)
- UGA3 (Uga3p)
- ZCF9 (Zcf9p)

Genes annotated directly: enables, IEA; IBA (27):
CAT8 CTA4 ECM22 FGR27 HAL9 LEU3 PUT3 RGT1 RHA1 SEF1 SEF2 STB5 UGA33 WAR1 ZCF13 ZCF16 ZCF17 ZCF18 ZCF19 ZCF20 ZCF26 ZCF29 ZCF31 ZCF35 ZCF39
ZFU2 ZNC1

Genes annotated directly: enables, IBA (41):
- HAP2 (Hap2p)
- STP2 (Stp2p)
- BAS1 (Myb-related transcription factor BAS1)
- CAALFM_C504410CA (uncharacterized protein)
- BCR1 (transcription factor BCR1)
- RLM1 (Rlm1p)
- MCM1 (transcription factor)
- CUP2 (Cup2p)
- GCN4 (amino acid starvation-responsive transcription factor)
- CAALFM_C201870CA (uncharacterized protein)
- HAP31 (Hap31p)
- ACE2 (DNA-binding transcription factor)
- CSR1 (Csr1p)
- SKO1 (Sko1p)
- MAC1 (Mac1p)
- HOT1
- GZF3 (Gzf3p)
- MET32
- CAALFM_C207370WA (uncharacterized protein)
- TEC1 (transcription factor TEC1)
- ARO80 (Aro80p)
- CAALFM_C111690WA (uncharacterized protein)
- MSN4 (stress-responsive transcriptional activator)
- CAALFM_C306150WA (uncharacterized protein)
- RCA1 (Rca1p)
- HAP5 (Hap5p)
- RTG3 (Rtg3p)
- HCM1 (Hcm1p)
- SFU1 (Sfu1p)
- CAALFM_CR02430CA (uncharacterized protein)
- HAP3 (Hap3p)
- RFX1 (Rfx1p)
- ADR1 (DNA-binding transcription factor)
- CAALFM_C205640WA (uncharacterized protein)
- ZMS1
- TRY5 (Try5p)
- GAT1 (Gat1p)
- NRG1 (Nrg1p)
- MNL1 (Mnl1p)
- FKH2 (forkhead family transcription factor)
- GLN3 (nitrogen-responsive transcriptional regulator)

Further genes annotated to more specific terms (19):
- CUP9 (transcription factor CUP9)
- CAALFM_C205860CA (uncharacterized protein)
- HAP43 (Hap43p)
- SKN7 (kinase-regulated stress-responsive transcription factor)
- MET4 (Met4p)
- CRZ1 (DNA-binding transcription factor)
- NGS1 (Ngs1p)
- FCR3 (Fcr3p)
- CGA1
- SWI4 (SBF complex DNA-binding subunit)
- SWI6 (transcriptional regulator)
- RPN4 (stress-regulated transcription factor)
- MET28 (Met28p)
- CAALFM_CR02510WA (uncharacterized protein)
- GRF10 (Grf10p)
- ZCF8 (Zcf8p)
- RFG1 (HMG domain-containing transcriptional repressor)
- CAP1 (DNA-binding transcription factor)
- MBP1 (transcription factor)

Identifier: GO:0000981
Synonyms: RNA polymerase II transcription factor activity, sequence-specific DNA binding; RNA polymerase II transcription factor activity, sequence-specific transcription regulatory region DNA binding; sequence-specific DNA binding RNA polymerase II transcription factor activity
Parent terms: is a DNA-binding transcription factor activity
Child terms with annotated genes: DNA-binding transcription repressor activity, RNA polymerase II-specific (3); DNA-binding transcription activator activity, RNA polymerase II-specific (24)
